Curated Gene Ontology annotations of one organism
Evidence codes: EXP inferred from experiment

extracellular region (cellular component, GO:0005576)
- Hydr1 (Class I hydrophobin 1): located in, EXP PMID:36135702

lipid droplet (cellular component, GO:0005811)
- Cap20 (Lipid droplet coating protein Cap20): located in, EXP PMID:36135702
- Hydr1: located in, EXP PMID:36135702

Organism: Colletotrichum siamense
